# dentin mineralization (GO:0097188)

Organism: Mus musculus
Source: miEAA, GO Annotations indirect mature

microRNAs (1):
mmu-miR-27a-3p
